Organism: Rattus norvegicus
Source: Alliance of Genome Resources disease annotations
Evidence codes: IEA electronic annotation

Associated genes (1):
- Isca1 (iron-sulfur cluster assembly 1): implicated via orthology, IEA based on ISCA1 (Hsa)

Disease: multiple mitochondrial dysfunctions syndrome 5
A multiple mitochondrial dysfunctions syndrome that is characterized by progressive neurologic deterioration beginning in early infancy, with affected individuals having no psychomotor development and early-onset seizures with neurologic decline and spasticity, and has material basis in autosomal recessive inheritance of homozygous mutation in the iron-sulfur cluster assembly 1 gene on chromosome 9q21.
Identifier: DOID:0080274
Synonyms: MMDS5
Parent terms: is a autosomal recessive disease; is a multiple mitochondrial dysfunctions syndrome
